# Thrombophilia

Organism: Homo sapiens
Source: Harmonizome dataset HuGE Navigator Gene-Phenotype Associations
Set type: phenotype
Association: gene-phenotype associations by automated GWAS curation
Measurement: genetic association by text-mining

OMIM mapping confirmed by DO. [LS]. (Human Disease Ontology, DOID_2452)

Genes (338):
ABCB1, ABCC8, ABO, ACE, ACVR1, ACVR1B, ACVR1C, ACVR2A, ACVR2B, ACVRL1, ADAMTS13, ADAMTS9, ADIPOQ, ADRB2, AFF2, AGT, AGTR1, AIRE, AKR1C2, AKR1C3, AKT1, ALDH1B1, AMH, AMHR2, ANKK1,
ANOS1, ANXA5, APOA4, APOB, APOE, APOH, AR, ARRB2, B3GNT5, BCAT1, BDNF, BMP10, BMP15, BMP2, BMP3, BMP4, BMP5, BMP6, BMP7, BMP8B, BMPR1A, BMPR1B, BMPR2, BUB3, CALR,
CBR3, CBS, CCK, CCL5, CCR3, CD40LG, CDK12, CEP70, CETP, CGA, CGB5, CHFR, CHRNA1, CHRNA10, CHRNA2, CHRNA3, CHRNA4, CHRNA5, CHRNA6, CHRNA7, CHRNA9, CHRNB1, CHRNB2, CHRNB3, CHRNB4,
CHRND, CHRNE, CHRNG, CITED4, CNR1, COL2A1, COMT, CPB2, CRHR1, CRHR2, CYBA, CYP11A1, CYP17A1, CYP19A1, CYP1A1, CYP1A2, CYP1B1, CYP2A6, CYP2B6, CYP2C9, CYP3A4, CYP7A1, DBH, DDC, DIAPH2,
DNAI7, DNAJC6, DOK5, DOT1L, DRD1, DRD2, DRD3, DRD5, EBF2, ECA1, ECT2, EIF2B2, EIF2B4, EIF2B5, ELF5, EME1, EML1, ESR1, ESR2, F11, F12, F13A1, F2, F5, F7,
F8, FGB, FGFR1, FGFR1OP2, FMN2, FMO1, FMO3, FMR1, FOXL2, FSHB, FSHR, FST, FTO, GABBR2, GABRB2, GALT, GDF1, GDF10, GDF11, GDF2, GDF3, GDF6, GDF7, GDF9, GH1,
GHR, GHRH, GHRHR, GHRL, GNB3, GNRH1, GNRHR, GP1BA, GP6, GRK3, GSTP1, HABP2, HBB, HBE1, HCG26P1, HFE, HIVEP1, HSD17B1, HSD17B2, HSD17B3, HSD17B4, HSD3B1, HSD3B2, HTR1A, HTR2A,
HTR2C, HTR5A, IGF1, IGF1R, IGF2, IGF2R, IGFALS, IGFBP1, IGFBP2, IGFBP3, IGFBP4, IGFBP5, IGFBP6, IL1A, IL1B, IL1RN, IL6, INHA, INHBA, INHBB, INHBC, INHBE, INS, INSR, INSRR,
ITGA1, ITGA2, ITGA2B, ITGA3, ITGB3, JAK2, KDSR, KISS1, KISS1R, KRAS, LDLR, LEFTY1, LEFTY2, LEP, LEPR, LEPROTL1, LHB, LHCGR, LIF, LIPE, MAOA, MAOB, MAPK14, MC2R, MC3R,
MC4R, MCHR1, MFHAS1, MGP, MPL, MSTN, MTHFR, MTR, MTRR, NBN, NEK2, NEK4, NFKB1, NFKB2, NKX2-1, NLRP5, NODAL, NOG, NOS2, NOS3, NPY, NR0B2, NR3C1, OPRD1, OPRK1,
OPRM1, PC, PCM1, PCSK1, PCSK9, PDYN, PENK, PGR, PLAT, PLIN1, POF1B, POLG, POMC, POU1F1, PPARG, PPIF, PRL, PRLR, PROC, PROCR, PROK2, PROKR2, PROS1, PROZ, PTH1R,
PTPN11, RETN, ROCK1, SCARB1, SCUBE2, SERPINA1, SERPINC1, SERPINE1, SHBG, SIM1, SLC12A7, SLC2A12, SLC2A6, SLC6A3, SLC6A4, SMAD1, SMAD2, SMAD3, SMAD4, SMAD5, SMAD6, SMAD7, SNCA, SPAST, SRD5A1,
SRD5A2, SREBF2, SST, SSTR1, SSTR2, SSTR3, SSTR4, SSTR5, STAR, SULT1A1, TACC1, TAX1BP1, TENT5A, TFPI, TGFB1, TGFB2, TGFB3, TGFBR1, TGFBR2, TGFBR3, TH, THBD, TM7SF3, TNF, TNFRSF1B,
TPH1, UCP1, UCP2, UCP3, UGT1A1, UGT2B4, UGT2B7, VCAM1, VDR, VKORC1, VWF, ZNF71, ZP1
